Organism: Homo sapiens
Source: Enrichr library DisGeNET
Set type: genes associated with a disease
Resource: https://www.disgenet.org

Genes (9):
SLC2A10, IFNG, IL4, CBLIF, CXCL8, CXCR2, CXCR1, COL4A5, KRT8

Gene set: Chronic idiopathic pulmonary fibrosis
